Organism: Homo sapiens
Source: Harmonizome dataset TargetScan Predicted Conserved microRNA Targets
Set type: microRNA
Association: target gene-microRNA associations predicted using conserved miRNA seed sequences
Measurement: association by computational motif search

Genes (27):
- PSMD11 (proteasome 26S subunit, non-ATPase 11)
- SGCD (sarcoglycan delta)
- NEUROD2 (neuronal differentiation 2)
- CTIF (cap binding complex dependent translation initiation factor)
- FAM53C (family with sequence similarity 53 member C)
- SYNGAP1 (synaptic Ras GTPase activating protein 1)
- NNAT (neuronatin)
- PURB (purine rich element binding protein B)
- PRRT2 (proline rich transmembrane protein 2)
- LDLRAD2 (low density lipoprotein receptor class A domain containing 2)
- NEXN (nexilin F-actin binding protein)
- POU3F1 (POU class 3 homeobox 1)
- EFNB3 (ephrin B3)
- ATP2B2 (ATPase plasma membrane Ca2+ transporting 2)
- DHDDS (dehydrodolichyl diphosphate synthase subunit)
- RXRA (retinoid X receptor alpha)
- CHRNE (cholinergic receptor nicotinic epsilon subunit)
- NUMBL (NUMB like endocytic adaptor protein)
- TNPO1 (transportin 1)
- MATN4 (matrilin 4)
- LINC01465 (long independently transcribed non-coding RNA 1465)
- HPN (hepsin)
- TLX2 (T cell leukemia homeobox 2)
- ZNF385A (zinc finger protein 385A)
- GRIN1 (glutamate ionotropic receptor NMDA type subunit 1)
- PIK3R2 (phosphoinositide-3-kinase regulatory subunit 2)
- ANTXR2 (ANTXR cell adhesion molecule 2)

Set: hsa-miR-4258
Link: http://www.targetscan.org/cgi-bin/targetscan/vert_70/targetscan.cgi?mirg=hsa-miR-4258
